autosomal recessive congenital ichthyosis 4A
Homo sapiens, Alliance of Genome Resources disease annotations

An autosomal recessive congenital ichthyosis characterized by generalized ichthyosis and ectropion that has material basis in homozygous or compound heterozygous mutation in the ABCA12 gene on chromosome 2q35.

Identifier: DOID:0060712
Synonyms: ARCI4A; Ichthyosis congenita 2B; ichthyosis congenita IIB; ICR2B; lamellar ichthyosis 2; lamellar ichthyosis, type 2
Parent terms: is a autosomal recessive congenital ichthyosis
Evidence codes: IAGP association of genotype and phenotype

Associated genes (1):
- ABCA12 (ATP binding cassette subfamily A member 12): implicated, IAGP
